Organism: Escherichia coli K-12
Source: Gene Ontology annotations
Aspect: biological process
Evidence codes: IEA electronic annotation; IMP mutant phenotype

Genes annotated directly (4):
- ahpF (alkyl hydroperoxide reductase, AhpF component): involved in, IEA
- btuE (thioredoxin/glutathione peroxidase BtuE): acts upstream of or within, IMP PMID:21264338
- rpmF (50S ribosomal subunit protein L32): acts upstream of or within, IMP PMID:23292777
- yqhD (NADPH-dependent aldehyde reductase YqhD): acts upstream of or within, IMP PMID:18211903

Further genes annotated to more specific terms (40):
- ariR (putative two-component system connector protein AriR)
- barA (sensor histidine kinase BarA)
- BipP
- ccp (cytochrome c peroxidase)
- cybB (superoxide oxidase)
- eamA (cysteine/O-acetylserine exporter EamA)
- fpr (flavodoxin/ferredoxin-NADP(+) reductase)
- gstA (glutathione S-transferase GstA)
- hcp (protein S-nitrosylase)
- hprS (sensor histidine kinase HprS)
- katG (catalase/hydroperoxidase HPI)
- kefC (K(+) : H(+) antiporter KefC)
- lfgB (CP4-57 prophage protease)
- mdtK (multidrug efflux pump MdtK)
- msrP (protein-L-methionine sulfoxide reductase catalytic subunit MsrP)
- pdeF (cyclic di-GMP phosphodiesterase PdeF)
- rclA (cupric reductase RclA)
- rclB (hypochlorite stress response protein RclB)
- rclC (DUF417 domain-containing inner membrane protein RclC)
- sodA (superoxide dismutase (Mn))
- sodB (superoxide dismutase (Fe))
- sodC (superoxide dismutase (Cu-Zn))
- tatD (3' -> 5' ssDNA/RNA exonuclease TatD)
- trxB (thioredoxin reductase)
- uspD (universal stress protein D)
- uspE (universal stress protein E)
- yajQ (nucleotide binding protein YajQ)
- ycfJ (PF05433 family protein YcfJ)
- ychH (stress-induced protein)
- ydeI (BOF family protein YdeI)
- ydhL (DUF1289 domain-containing protein YdhL)
- yfcF (glutathione S-transferase YfcF)
- yggE (DUF541 domain-containing protein YggE)
- ygiW (BOF family protein YgiW)
- yhcN (DUF1471 domain-containing stress-induced protein YhcN)
- yjaA (stress response protein)
- yncG (putative glutathione S-transferase YncG)
- yodD (stress-induced protein)
- yqhA (UPF0114 family protein YqhA)
- zinT (metal-binding protein ZinT)

GO term: response to reactive oxygen species
Any process that results in a change in state or activity of a cell or an organism (in terms of movement, secretion, enzyme production, gene expression, etc.) as a result of a reactive oxygen species stimulus. Reactive oxygen species include singlet oxygen, superoxide, and oxygen free radicals.
Identifier: GO:0000302
Synonyms: response to active oxygen species; response to AOS; response to reactive oxidative species; response to reactive oxygen intermediate; response to ROI; response to ROS
Parent terms: is a response to oxidative stress; is a response to oxygen-containing compound
Child terms with annotated genes: response to oxygen radical (7); cellular response to reactive oxygen species (20); response to hydrogen peroxide (25); response to hypochlorite (5)
